Gene set: KNDC1
Species: Homo sapiens
Database: Harmonizome dataset Pathway Commons Protein-Protein Interactions
Description: kinase non-catalytic C-lobe domain (KIND) containing 1.  (NCBI Entrez Gene Database, 85442)
Link: http://www.ncbi.nlm.nih.gov/gene/85442
Set type: interacting protein
Association: protein-protein associations from low-throughput or high-throughput protein-protein interaction data
Measurement: association by data aggregation

Genes (86):
- HSPA4L (heat shock protein family A (Hsp70) member 4 like)
- HNRNPC (heterogeneous nuclear ribonucleoprotein C)
- MIPEP (mitochondrial intermediate peptidase)
- IK (IK cytokine)
- SLC25A3 (solute carrier family 25 member 3)
- TTN (titin)
- RPS18 (ribosomal protein S18)
- RPS26 (ribosomal protein S26)
- HSPA8 (heat shock protein family A (Hsp70) member 8)
- LMNA (lamin A/C)
- TUFM (Tu translation elongation factor, mitochondrial)
- DNAJA2 (DnaJ heat shock protein family (Hsp40) member A2)
- SPATA31E1 (SPATA31 subfamily E member 1)
- LRPPRC (leucine rich pentatricopeptide repeat containing)
- ATAD3B (ATPase family AAA domain containing 3B)
- SLC25A5 (solute carrier family 25 member 5)
- TUT4 (terminal uridylyl transferase 4)
- RPS27 (ribosomal protein S27)
- AMOTL2 (angiomotin like 2)
- MICALL2 (MICAL like 2)
- TUBA1C (tubulin alpha 1c)
- TRIM28 (tripartite motif containing 28)
- PRDX1 (peroxiredoxin 1)
- CSPP1 (centrosome and spindle pole associated protein 1)
- RAB11FIP5 (RAB11 family interacting protein 5)
- SEC31B (SEC31 homolog B, COPII component)
- IQCE (IQ motif containing E)
- SLC25A6 (solute carrier family 25 member 6)
- LMO7 (LIM domain 7)
- RPS4X (ribosomal protein S4 X-linked)
- CNMD (chondromodulin)
- NAV2 (neuron navigator 2)
- ASPM (assembly factor for spindle microtubules)
- PGAM5 (PGAM family member 5, mitochondrial serine/threonine protein phosphatase)
- HSPA4 (heat shock protein family A (Hsp70) member 4)
- DOCK7 (dedicator of cytokinesis 7)
- TUBB4A (tubulin beta 4A class IVa)
- RPL23 (ribosomal protein L23)
- RIMS2 (regulating synaptic membrane exocytosis 2)
- SPEG (striated muscle enriched protein kinase)
- PABIR2 (PABIR family member 2)
- TUBB4B (tubulin beta 4B class IVb)
- PPP2R1A (protein phosphatase 2 scaffold subunit Aalpha)
- EEF1A1 (eukaryotic translation elongation factor 1 alpha 1)
- DNAJA3 (DnaJ heat shock protein family (Hsp40) member A3)
- XDH (xanthine dehydrogenase)
- MAX (MYC associated transcriptional regulator X)
- TUBB2B (tubulin beta 2B class IIb)
- TUBB2A (tubulin beta 2A class IIa)
- TUBB (tubulin beta class I)
- MFGE8 (milk fat globule EGF and factor V/VIII domain containing)
- CEP170 (centrosomal protein 170)
- ATP5F1C (ATP synthase F1 subunit gamma)
- SDK1 (sidekick cell adhesion molecule 1)
- IKZF2 (IKAROS family zinc finger 2)
- STAT1 (signal transducer and activator of transcription 1)
- RCOR3 (REST corepressor 3)
- SLC25A1 (solute carrier family 25 member 1)
- KIF25 (kinesin family member 25)
- CUL3 (cullin 3)
- RACK1 (receptor for activated C kinase 1)
- PPP2CA (protein phosphatase 2 catalytic subunit alpha)
- IL4R (interleukin 4 receptor)
- TUBA4A (tubulin alpha 4a)
- NLRX1 (NLR family member X1)
- HSPH1 (heat shock protein family H (Hsp110) member 1)
- PRDX3 (peroxiredoxin 3)
- POLDIP2 (DNA polymerase delta interacting protein 2)
- XYLT1 (xylosyltransferase 1)
- HSPA5 (heat shock protein family A (Hsp70) member 5)
- CAVIN3 (caveolae associated protein 3)
- ARSB (arylsulfatase B)
- PDZD2 (PDZ domain containing 2)
- NRXN3 (neurexin 3)
- UBA52 (ubiquitin A-52 residue ribosomal protein fusion product 1)
- ROBO2 (roundabout guidance receptor 2)
- EEF1A1P5 (eukaryotic translation elongation factor 1 alpha 1 pseudogene 5)
- IRS4 (insulin receptor substrate 4)
- MYC (MYC proto-oncogene, bHLH transcription factor)
- PTPN14 (protein tyrosine phosphatase non-receptor type 14)
- CAVIN1 (caveolae associated protein 1)
- PPP2R5E (protein phosphatase 2 regulatory subunit B'epsilon)
- SCO2 (synthesis of cytochrome C oxidase 2)
- ERBIN (erbb2 interacting protein)
- RIN3 (Ras and Rab interactor 3)
- MLH3 (mutL homolog 3)
